Organism: Homo sapiens
Source: DSigDB
Evidence: PubChem bioassay activity

Targets (1):
- HSD11B1 (hydroxysteroid 11-beta dehydrogenase 1)

Compound: succinyl-CoA
